AMIGO1
Homo sapiens, Enrichr library BioPlex 2017

Set type: proteins that physically interact with the named protein or belong to its complex
Resource: http://bioplex.hms.harvard.edu/

Genes (23):
- ZACN (zinc activated ion channel)
- SCNN1D (sodium channel epithelial 1 subunit delta)
- ADAM21 (ADAM metallopeptidase domain 21)
- GPR183 (G protein-coupled receptor 183)
- ST8SIA3 (ST8 alpha-N-acetyl-neuraminide alpha-2,8-sialyltransferase 3)
- PICK1 (protein interacting with PRKCA 1)
- PNLDC1 (PARN like ribonuclease domain containing exonuclease 1)
- IL17RB (interleukin 17 receptor B)
- NCEH1 (neutral cholesterol ester hydrolase 1)
- KIAA2013 (KIAA2013)
- LRRTM1 (leucine rich repeat transmembrane neuronal 1)
- PON2 (paraoxonase 2)
- GABRA3 (gamma-aminobutyric acid type A receptor subunit alpha3)
- ST8SIA4 (ST8 alpha-N-acetyl-neuraminide alpha-2,8-sialyltransferase 4)
- B3GNT3 (UDP-GlcNAc:betaGal beta-1,3-N-acetylglucosaminyltransferase 3)
- INSL5 (insulin like 5)
- PTPRK (protein tyrosine phosphatase receptor type K)
- ADAM33 (ADAM metallopeptidase domain 33)
- TMPRSS12 (transmembrane serine protease 12)
- CD1B (CD1b molecule)
- ERLIN2 (ER lipid raft associated 2)
- ITM2B (integral membrane protein 2B)
- MPPE1 (metallophosphoesterase 1)
